# Endothelial Cell Microvessel Mouse

Organism: Mus musculus
Source: Enrichr library CellMarker 2024
Set type: marker genes of a cell type
Resource: http://bio-bigdata.hrbmu.edu.cn/CellMarker/

Genes (13):
- Gata4 (GATA binding protein 4)
- Aqp7 (aquaporin 7)
- Foxq1 (forkhead box Q1)
- Npr3 (natriuretic peptide receptor 3)
- Foxf1 (forkhead box F1)
- Fabp4 (fatty acid binding protein 4, adipocyte)
- Slc2a1 (solute carrier family 2 (facilitated glucose transporter), member 1)
- Stab2 (stabilin 2)
- Pbx1 (pre B cell leukemia homeobox 1)
- Aqp1 (aquaporin 1)
- Pglyrp1 (peptidoglycan recognition protein 1)
- Oit3 (oncoprotein induced transcript 3)
- Top2a (topoisomerase (DNA) II alpha)
